MYRFL (myelin regulatory factor like)
Homo sapiens, ChEA3 tissue library, breast

Content: genes co-expressed with the factor in samples of this tissue

Co-expressed genes (300):
ANKRD22, PRLR, GAGE10, GAGE13, ACOT4, MPP7, PCDHB17P, PCDHA1, WARS1, POM121L13P, ERVV-2, SOWAHA, PPIA, PGR, LGALS4, RTP1, PCDHA3, C11orf97, CT45A3, PLS1, TSPAN13, KCNK2, PPP4R4, LURAP1L, TRIM31,
ACOT6, SERPINA6, MRPL47, PGCKA1, ACOT1, RHOT1, FYTTD1, BNIP3P34, TFRC, COPZ1, SPA17, RP11-161P17.2, HOXC10, KRT20, NTSR1, VPS26B, NT5CP2, LRRN3, GAGE12F, GAGE12G, EI24, RAC1, TM4SF4, PTGER3, MCCC1,
ATP23, ELL3, MAP6D1, MFN1, PCDHB8, SDHC, SFTA2, OLFML3, DYNLT2B, GAGE2A, AGR2, CANT1, TMEM106C, RP11-680E19.2, DLG2, LIN28A, GAGE2E, NPEPPS, DHTKD1, ABCC6P1, OLFM1, PAK2, ECT2, PIGX, NMUR2,
IRF1, RP11-886H22.1, CDKN2A, RTN3, SPINK14, WWC3, COMMD2, XG, OR4P1P, HSP90AA1, AC098592.6, HFE, EIF2AK1, BATF2, VPS33A, NDUFB5, KIF3B, TMEM139, LRRIQ4, PSMD5, RAB18, MFSD11, RP11-927P21.9, NCAM2, TMEM135,
CFAP141, OSBP, LYPLA1, TMBIM6, TMEM270, GNB4, DSTN, RP11-461G12.2, SLC46A3, TIMMDC1, FMN1, SEC62, SUZ12, BPNT1, TMEM45B, SC5D, IFT80, TMPRSS13, GFM1, SPINT1, GPR158, UQCRC2, SPINK5, GCNT3, SH2D7,
GGPS1, LMLN, WDR53, RP11-382N13.1, ARFGEF1, ACTL6A, TP53I3, VSIG10L, ATG10, APOBEC3B, REEP5, PDZK1, UBE2V2, FOXRED1, COPS5, HOXC11, PIP4K2C, PARL, DPH6, RPL35A, FAM114A2, BKGD, RPL13AP3, TSFM, RP11-428J1.2,
RUBCN, LGALS17A, SCYL2, SPDYE12, LACTB2, MSRB2, ARL6IP1, ABCC11, TMEM267, GAGE1, MTFR1, GGCT, RP5-1132H15.3, C11orf52, CMAS, SUDS3, KCTD3, OTOR, GS1-345D13.1, ZBBX, BAHD1, RPL39L, QPRT, GPR107, AC005480.1,
RPL21P131, LMO4, NEMP1, CSTB, TMX2, RPL10AP2, STT3A, PCDHB13, ERGIC2, WDR26, RNF39, RP11-234A1.1, XXBAC-BPG170G13.31, PAICSP1, ZNRF2, JPH1, TMEM268, CS, RAB2A, CHEK1, FKBP4, PCYT1A, MAP3K13, CAB39L, PTGES3,
NIPSNAP2, ANKRD66, RP4-725G10.4, RAD1, MORN5, VPS41, RP11-347C12.12, LIPH, AMZ1, SELENOT, MLH1, FPGT, ARMC1, MLF1, TAP1, LIN52, SPTLC2, STX3, RPL9, GTF2A2, SENP5, KCNH1, RP11-691N7.6, SNX19, HNF4G,
CIMAP3, LSM5, CXCL17, CEP70, DNAJB11, OR8G5, OR7E91P, DAP3, PRKAG1, MICB, IL22RA1, TEKT1, GNG5, PIK3CB, ZNF727, HMMR, DCUN1D1, RP1-228H13.1, EIF2B5, ATP6V1H, CALML4, JPT1, PLSCR1, NCBP2, NDUFB6,
PCDHGA7, PCDHB5, PKD1L1, RTP4, PSENEN, ETV7, TMEM141, PUS3, TMEM167A, RP11-241F15.10, ST14, DLAT, ELOC, CDV3, FKTN, RFC4, SERP1, AC004556.1, ERI2, RP11-819M15.2, GGT6, RP11-546B8.5, NDUFB4, MYORG, RP11-296A16.1,
RALA, ISCA2, NAGA, TMEM218, STAG3L4, ATPAF1, RSL24D1P6, CAMK2N1, VPS8, RPN2, RPL12P1, PIH1D2, TENM3, DERA, COX17, CHRNA5, GDE1, TRIM15, RP3-477M7.5, PRR13, RPS3AP26, NCAPD3, ZNF840P, MRPL49, MATCAP2
